GO term: translation release factor activity, codon specific
Species: Macaca mulatta
Database: Gene Ontology annotations
Description: A translation release factor that is specific for one or more particular termination codons; acts at the ribosomal A-site and require polypeptidyl-tRNA at the P-site.
Identifier: GO:0016149
Parent terms: is a translation release factor activity
Aspect: molecular function
Evidence codes: IBA biological aspect of ancestor; IEA electronic annotation

Genes annotated directly (3):
- MTRF1L (mitochondrial translation release factor 1 like): enables, IEA
- MTRF1 (mitochondrial translation release factor 1): enables, IEA
- ETF1 (eukaryotic translation termination factor 1): enables, IBA
